Set: Amyloidosis Finnish type
Species: Homo sapiens
Database: Enrichr library Rare Diseases AutoRIF Gene Lists
Set type: genes associated with a disease
Resource: https://amp.pharm.mssm.edu/geneshot/

Genes (25):
ABO APOE APP CA2 CD2 CHST6 FAP FGA FURIN GFAP GSN IAPP ITM2B MAPT MMP14 PKD2 PMEL PRKN PSEN1 PSEN2 TGFBI TOP2A TTF1 TTR TYR
